# sick building syndrome

Organism: Homo sapiens
Source: Rat Genome Database disease ontology annotations
Evidence codes: EXP inferred from experiment

An extrinsic allergic alveolitis that is characterized by a set of symptoms such as headache, fatigue, eye irritation, and breathing difficulties that affect workers in modern airtight office buildings. The disease is caused by indoor pollutants (as formaldehyde fumes, particulate matter, or microorganisms), and the symptoms tend to disappear when affected individuals leave the building.

Genes annotated directly (1):
- PNPLA6 (patatin like domain 6, lysophospholipase): EXP from CTD PMID:23418070

Identifier: DOID:2710
Synonyms: sick house syndrome; sick house syndromes
Parent terms: is a syndrome; is a extrinsic allergic alveolitis; is a Environmental Illness
